3'-phospho-5'-adenylyl sulfate transmembrane transport
Homo sapiens, Gene Ontology annotations

The process in which 3'-phospho-5'-adenylyl sulfate is transported across a membrane.

Identifier: GO:1902559
Synonyms: 3'-phosphoadenosine 5'-phosphosulfate transmembrane transport
Parent terms: is a 3'-phosphoadenosine 5'-phosphosulfate transport; is a purine-containing compound transmembrane transport; is a nucleotide transmembrane transport
Aspect: biological process
Evidence codes: IEA electronic annotation

Genes annotated directly (2):
- SLC35B2 (solute carrier family 35 member B2): involved in, IEA
- SLC35B3 (solute carrier family 35 member B3): involved in, IEA
